Organism: Candida dubliniensis CD36
Source: Gene Ontology annotations
Aspect: biological process
Evidence codes: IEA electronic annotation

Genes annotated directly: acts upstream of or within, IEA (6):
CD36_08030, CD36_62690, CD36_03080, ACO2, CD36_11790, CD36_11130

GO term: mitochondrial translation
The chemical reactions and pathways resulting in the formation of a protein in a mitochondrion. This is a ribosome-mediated process in which the information in messenger RNA (mRNA) is used to specify the sequence of amino acids in the protein; the mitochondrion has its own ribosomes and transfer RNAs, and uses a genetic code that differs from the nuclear code.
Identifier: GO:0032543
Synonyms: mitochondrial protein anabolism; mitochondrial protein biosynthesis; mitochondrial protein formation; mitochondrial protein synthesis; mitochondrial protein translation
Parent terms: is a translation; part of mitochondrial gene expression
